putrescine transport
Escherichia coli K-12, Gene Ontology annotations

The directed movement of putrescine into, out of or within a cell, or between cells, by means of some agent such as a transporter or pore. Putrescine is 1,4-diaminobutane, the polyamine formed by decarboxylation of ornithine and the metabolic precursor of spermidine and spermine.

Identifier: GO:0015847
Parent terms: is a polyamine transport
Aspect: biological process
Evidence codes: IBA biological aspect of ancestor; IDA direct assay; IEA electronic annotation; IMP mutant phenotype; NAS non-traceable author statement

Genes annotated directly (17):
- potD (spermidine preferential ABC transporter periplasmic binding protein): acts upstream of or within, IDA PMID:1939142 | involved in, NAS PMID:11421274; IBA
- potF (putrescine ABC transporter periplasmic binding protein): acts upstream of or within, IDA PMID:8416922 | involved in, NAS PMID:11421274; IBA
- potG (putrescine ABC transporter ATP binding subunit): acts upstream of or within, IDA PMID:8416922 | involved in, NAS PMID:11421274; IEA
- plaP (putrescine:H(+) symporter PlaP): acts upstream of or within, IMP PMID:21266585
- sapC (putrescine ABC exporter membrane protein SapC): acts upstream of or within, IMP PMID:27803167
- potH (putrescine ABC transporter membrane subunit PotH): acts upstream of or within, IDA PMID:8416922 | involved in, NAS PMID:11421274
- sapF (putrescine ABC exporter ATP binding protein SapF): acts upstream of or within, IMP PMID:27803167
- ydcT (putative ABC transporter ATP-binding protein YdcT): involved in, IEA
- potC (spermidine preferential ABC transporter membrane subunit PotC): acts upstream of or within, IDA PMID:1939142 | involved in, NAS PMID:11421274
- potI (putrescine ABC transporter membrane subunit PotI): acts upstream of or within, IMP PMID:8416922 | involved in, NAS PMID:11421274
- sapD (putrescine ABC exporter ATP binding protein SapD): acts upstream of or within, IMP PMID:27803167
- puuP (putrescine:H(+) symporter PuuP): acts upstream of or within, IMP PMID:19181795
- potB (spermidine preferential ABC transporter membrane subunit PotB): acts upstream of or within, IDA PMID:1939142 | involved in, NAS PMID:11421274
- ydcS (putative ABC transporter periplasmic binding protein/polyhydroxybutyrate synthase): involved in, IBA
- potE (putrescine transporter PotE): acts upstream of or within, IDA PMID:1584788; IMP PMID:1939141; IDA PMID:9045651 | involved in, IEA
- sapB (putrescine ABC exporter membrane subunit SapB): acts upstream of or within, IMP PMID:27803167
- potA (spermidine preferential ABC transporter ATP binding subunit): acts upstream of or within, IDA PMID:1939142 | involved in, NAS PMID:11421274; IEA

Complexes and other annotated entities (2):
- Putrescine ABC transporter complex: involved in, NAS PMID:11421274
- Spermidine ABC transporter complex: involved in, NAS PMID:11421274
